Phenotype: utilization of carbon source: decreased (galactose)
Species: Candida albicans SC5314
Database: Candida Genome Database phenotype annotations
Parent terms: is a utilization of carbon source: decreased

Genes whose perturbation gives this phenotype (4):
- KRE9 (Kre9p): null, homozygous diploid, classical genetics PMID:9707560
- RTG1 (Rtg1p): null, homozygous diploid, classical genetics PMID:27614020
- RTG3 (Rtg3p): null, homozygous diploid, classical genetics PMID:27614020
- SNF6: repressible, heterozygous diploid, classical genetics, repressible conditions (+doxycycline) PMID:29152582
